Organism: Homo sapiens
Source: Harmonizome dataset TargetScan Predicted Nonconserved microRNA Targets
Set type: microRNA
Association: target gene-microRNA associations predicted using nonconserved miRNA seed sequences
Measurement: association by computational motif search

Genes (542):
MKRN2, SPATA19, IDO2, HR, MITF, VWDE, GTSE1, RNF115, ADAMTS6, AASS, SLC25A18, SCP2, DSTN, HTATIP2, TBC1D8, PLCD1, GOLGA6C, NUP43, GPR84, F8A1, SLC35B4, RARRES1, WBP1, TAFA1, PAIP1,
C1orf162, TRPM3, CD226, NXT1, ADCY9, ZBTB39, ERCC6, CARINH, HDGFL3, TTLL10, XRRA1, ZSWIM3, CENPBD1P, PLPP7, DENND2A, HLA-DRA, PKIB, LINC02898, ZNF91, MRGPRX2, SLC37A3, TMPRSS13, ANKZF1, PABPC1L, HS3ST3B1,
FADS3, NOL3, ANKEF1, KNG1, SLC6A7, RNF213, ENAH, HMGXB4, SPIRE1, PPP4R1, TRAF6, DDX3Y, RBL1, CYP4F3, C8B, TCOF1, BCL2L13, HLA-DOB, TNFAIP1, GFI1, FUS, NECAB1, SEMA4C, WDR73, TRIM62,
RTN4RL1, ZNF615, ACP7, DTL, CCL1, SPOCD1, RSPO2, TMEM229B, RNASE11, SLC2A1, ZNF623, PHB2, TMEM68, SPATA18, ADAM8, CTSV, C11orf58, MIP, CDK2, TSPAN14, STK33, LEF1, TM6SF2, ITIH6, HAND1,
CENPO, RNF20, SETD7, DR1, LPL, MTHFS, KRTAP11-1, ST20-MTHFS, SEPTIN3, ETF1, DBF4B, GPR39, FOXP4, ASAP3, CD200, CACFD1, KRT8, PMF1-BGLAP, TMPRSS4, BGLAP, EIF1AD, CDC73, CLDN10, GNRHR, WNT8B,
DTNA, FAM117A, MFN2, LY6G5C, LDLRAP1, HAUS4, HHIPL1, VAMP1, FBXW4, SERPINB9, HOXB1, KCTD15, DNAL4, GATC, TOR1AIP2, CPED1, GGACT, TRIM58, CSRNP2, KCNA6, MEGF9, CAMLG, UNG, PIRT, ITFG2,
SMIM24, SRY, MME, PLAUR, GORAB, NUTM2G, MTMR11, RLIM, HEXIM1, PLA2G3, TRIM52, SSR2, USH2A, TBC1D31, SLC38A7, AKAP13, GPATCH8, TAPBP, REX1BD, TYR, ZNF575, UBE2D3, PRR5, TMCC2, CMTM5,
CEP85, COPS8, CTNS, SLN, XPO6, STK25, VIPR1, PDAP1, BCCIP, TTL, ARL8B, AP5M1, DLX6, FAM43B, TMEM130, CLIP3, CBLN3, ZNF345, TMEM47, MYO1C, HOXC9, PDZD2, LTN1, ST3GAL3, CECR2,
MAPK13, PEAK1, ECM2, LSM12, SLFN11, CDA, MATR3, ZKSCAN1, YARS1, FUCA2, GAL3ST3, GCK, KLHL35, IFITM3, MINDY3, CLEC4F, HAGH, PGLS, TRPM2, SIGLEC9, NOS3, DUSP18, GNAI1, FEZ1, HCFC2,
NFKBIA, HIP1R, PIGS, TBX5, SCMH1, MYRF, SPNS2, GATA2, LAT, NBEA, TENT5A, PHF24, GMNC, PRPSAP1, MAP4K4, SLC22A5, DAAM1, CDCA4, RNF121, MUC15, NRCAM, ZNF215, STAT6, ZNF816-ZNF321P, CLRN3,
IFITM2, VPS11, SLC39A8, RND2, CXCL9, DRP2, DMKN, SMAD2, SETX, PLAG1, SYS1, SLC6A8, HDAC11, RGCC, ZNF630, ALDH1L2, MBD1, NSD3, PHF8, RAB29, PAK5, AOC3, NHP2, ASB14, CCN4,
CXCL12, CA1, URB2, RHOA, ADCYAP1, FLOT2, XRCC2, CDK18, SAYSD1, UBASH3B, PPP2R2C, GPRC5B, SND1, CLBA1, PTK2, FZD10, ZCCHC18, TMEM50A, PDLIM7, SSBP2, FGF14, PDE12, TEP1, SEC14L2, ENTPD2,
SPART, CHM, FXYD6, PAX1, CPT1B, C8orf34, AHNAK2, TYK2, RAP2A, NANOS3, SRSF2, PATL1, HERC3, CCDC184, TMEM218, PARP8, TTLL4, TPRG1, SHB, LRRC75A, DNAJC17, SUSD5, ZFP90, PTAR1, BTN1A1,
SMURF1, ADM2, MBNL2, LHX4, ABCG4, H2BC12, SDHAF2, IARS1, RNF216, ARHGEF40, RNPEPL1, LAPTM5, ZNF343, ZBTB46, ZNF626, SEPTIN4, ADGRG2, CNTNAP3, PREX2, TMEM151B, CLXN, ODF2, MTNAP1, MRPL17, HS6ST3,
PUM2, SLC34A2, KIR2DS3, SART3, GNG10, UBR5, MSRA, C2orf68, RBBP8NL, CYCS, RGMA, FBXO27, DNAJC25-GNG10, CD300LB, NCOA7, CAST, SLC9B2, VAV2, UQCC3, HOXC8, SLC24A3, TMEM220, GINS2, PTPN18, EDA2R,
SIGLEC12, ERBB3, HMGCS2, CD79A, SIPA1L1, RAPGEF3, CIDEB, WEE2, ESYT1, LDB1, ZNF589, AGTR2, TRIM8, CALCOCO2, WNT10B, SLC13A5, CDCP2, CRIM1, SNAP23, MMP19, CPSF6, LETMD1, NDUFA6, CD34, RBM33,
EFNA2, ANKRD1, CNTNAP3B, ATP6V0D2, NANOS2, IQCJ, NUAK2, CHRNG, DDX10, SCG5, ZSCAN26, ZNF202, SLC22A3, SEMA6D, BACE1, SPINT3, FBLN7, ZNF180, IL12B, PBX2, PDCD7, ELP3, WNT4, IL17RA, LRRFIP1,
GHR, CRYL1, CCDC97, ALDH3A2, ZBED1, NR2C2, MED14, GADL1, SIGLEC7, KDSR, HCAR1, NICN1, ZNF586, KATNB1, ZMAT2, PRDM6, CLRN1, NTAQ1, RGS6, SIRAL2, DDB1, TNFRSF13C, SDR16C5, TINAGL1, EIF3M,
PDZD11, FKBP10, IGLL5, CYP1A2, PCMTD1, RAB2B, PROK1, ZNF384, ZNF395, PTCHD4, MYO1F, ABLIM3, SLC12A2, GTPBP1, CDC42EP4, TBC1D22A, FAM220A, SRPK1, RUNX1, SDC3, CMTM3, TRANK1, HGF, DRC7, CLPB,
ZMIZ2, KIR3DL1, TRIM14, HRH2, DNAH17, KLHL6, STRBP, PPIL1, DLGAP4, DGKQ, VANGL2, RS1, KLF3, PIP5K1A, SLC9D1, KIR2DL3, KDM8, OCIAD1, MFAP1, KIR2DL2, CTC1, JPH1, EFNA4, C19orf84, KIR2DL1,
PRSS50, LONRF2, ZBTB7B, TSPAN3, NPR2, GRPEL1, TMC7, MSI1, DPY19L2, CACNG3, RBX1, COA7, LRIT2, ARHGAP35, DCUN1D3, PRNP, PSKH1, CDX1, DUOX2, MAGEA4, CABP1, MAL2, CD96, TMEM105, MGME1,
ZNF561-AS1, EPN2, DDX27, CALR, PILRA, KCTD9, PPP1R37, LOC554223, CTCF, HSDL2, SLCO2B1, CD320, PRR30, LINC01465, SDF2, NCAPH2, MPIG6B

Set: hsa-miR-4446-3p
Link: http://www.targetscan.org/cgi-bin/targetscan/vert_70/targetscan.cgi?mirg=hsa-miR-4446-3p
